Set: vps4
Species: Homo sapiens
Database: Harmonizome dataset GeneRIF Biological Term Annotations
Set type: biological term
Association: gene-biological term associations from literature-supported statements describing functions of genes
Measurement: association by literature curation

Genes (9):
IST1, CHMP2A, CHMP3, AURKB, KATNA1, ZFYVE19, VTA1, VPS4B, VPS4A
